Gene list: Autosomal recessive, childhood type, muscular dystrophy resembling Duchenne or Becker muscular dystrophy
Species: Homo sapiens
Database: Enrichr library DisGeNET
Set type: genes associated with a disease
Resource: https://www.disgenet.org

Genes (14):
TTN, CAPN3, ZMPSTE24, TRIM32, CAV3, SGCB, SGCA, SGCD, SGCG, ANO5, DAG1, FKRP, DYSF, TCAP
